# tcr

Organism: Homo sapiens
Source: Harmonizome dataset Phosphosite Textmining Biological Term Annotations
Set type: biological term
Association: protein-biological term associations by occurrence of biological term in abstracts of publications describing phosphosite on protein
Measurement: association by text-mining

Genes (84):
SYK MAPK14 IKBKB RASGRP1 MAPK1 PAG1 RELA SLAMF1 BIRC5 HCLS1 CTLA4 POLR1G SH3BP2 RPS6KB1 MAPK11 ERCC3 PXN LY9 MARCKSL1 VAV1 VCP LCK DGKA STAT1 SKAP1
PTPN6 PTK2B LAT ITK SRF LIME1 CD226 CD6 CD3G HDAC7 FYB1 DUSP3 CRKL RAF1 PPP2CA PLCG1 SH2B3 MAP4K1 ETS1 ATM SH2D2A RASGRP3 MAPK3 PRKAR2B STK11
CORO1A STAT4 ADD1 KCNN4 ZAP70 CD3E SHC1 LCP2 WIPF1 G3BP1 GAB2 CBL LAT2 RAPGEF2 CHN2 MAPK8 CHEK2 RPS6 SET POLR2A CD247 CD163L1 PTPN7 DAPP1 PRKD1
DBNL H2AX PAK1 BCL10 PRKCQ CARD11 STAT5A CBLB AKT1
